stress fiber (GO:0001725)
Rattus norvegicus, miEAA, GO Annotations indirect mature

microRNAs (9):
rno-miR-133a-5p, rno-miR-21-5p, rno-miR-25-3p, rno-miR-293-5p, rno-miR-29c-3p, rno-miR-338-3p, rno-miR-378a-3p, rno-miR-378a-5p, rno-miR-92b-3p
